Cystic fibrosis
Homo sapiens, Enrichr library Rare Diseases GeneRIF ARCHS4 Predictions

Set type: genes associated with a disease
Resource: https://www.ncbi.nlm.nih.gov/gene/about-generif

Genes (200):
DNM2, LAMP1, ARAP1, UNC93B1, MAP3K11, PPP1R12C, ZDHHC5, KCNQ1, PXN, MINK1, HELZ2, H6PD, SH3BP5L, CAST, P4HB, TNFRSF1B, SECTM1, SUSD6, SIRPA, SLC38A10, RAPGEF1, PARP10, SPSB1, NINJ1, USF2,
CLCN7, EHD1, ISY1-RAB43, ZC3H12A, TGOLN2, VPS37C, NFKB2, RAB5C, LASP1, STXBP2, PIK3R5, RELB, PILRA, STAT3, MAP2K3, IL4R, NCF2, RPS6KA1, PACSIN2, IER3, NBEAL2, TNFRSF14, EFHD2, SQOR, ZNF710,
SCPEP1, CTSH, PLEKHM2, BCL3, TRIM25, TNFAIP2, TNFRSF1A, FLII, INF2, MOGS, CAPN1, ARHGEF2, SLC6A6, B4GALT5, ERGIC1, ZYX, TOM1, MGAT4B, MYH9, FBRS, SRC, SBNO2, ACTN4, UPF1, SLC39A7,
EPAS1, TAP1, STAT6, PSAP, CXCL16, TEP1, VASP, TBC1D2B, SUPT6H, IFNGR2, RXRA, MAPKAPK2, CHPF2, TNIP1, SEPTIN9, STK40, TCIRG1, ABHD2, RRBP1, GNAI2, TMBIM1, ITPKC, WDR1, PIM3, GRINA,
PTPN1, PNPLA6, ACSL1, ESRRA, KHNYN, GAA, NADK, MGAT1, PRKCD, ICAM1, RAB35, ANAPC2, ARHGEF11, FCGRT, CEBPB, PLAUR, NIBAN2, ANPEP, HCK, TPCN1, TAOK2, SEC61A1, HLA-A, CD68, TFE3,
RNF19B, CTSA, LRP10, MOB3C, CD4, GRN, TMEM127, SQSTM1, AGPAT3, TLR2, ELF4, TRIP10, IL13RA1, TMEM63B, FOSL2, OSCAR, EHBP1L1, DNAJC5, TYMP, NUCB1, RIPK1, SLC15A3, EPHX1, PLXNB2, CHMP4B,
ELL, FAM120A, TGFB1, TMEM259, S100A11, MAN2B1, ABCD1, PLEKHO2, CTSZ, MVP, GNS, IGF2R, EMILIN2, LIMK2, GAK, CTSD, AMPD3, WDR81, CAPNS1, CANT1, LILRB3, MYO9B, OGFR, TLN1, MAFK,
TICAM1, FURIN, ARHGAP27, CAPN2, PICALM, PPARD, CHST15, TRAPPC14, LITAF, BCL6, SIGLEC9, LILRB2, AP5B1, WDTC1, PPP1R18, PFKFB3, UBE2Z, CTDSP1, SDF4, APH1A, ANXA11, ZSWIM8, SPI1, AKT1, GNB2
